ABC-type transporter activity
Candida dubliniensis CD36, Gene Ontology annotations

Primary active transporter characterized by two nucleotide-binding domains and two transmembrane domains. Uses the energy generated from ATP hydrolysis to drive the transport of a substance across a membrane.

Identifier: GO:0140359
Synonyms: ABC transporter; ABC-type efflux permease activity; ABC-type efflux porter activity; ABC-type transmembrane transporter activity; ABC-type uptake permease activity; ATP binding cassette transporter
Parent terms: is a ATPase-coupled transmembrane transporter activity
Child terms with annotated genes: ABC-type oligopeptide transporter activity (1); ABC-type phytochelatin transporter activity (1)
Aspect: molecular function
Evidence codes: IEA electronic annotation

Genes annotated directly: enables, IEA (18):
ADP1 ATM1 CD36_33830 CD36_46380 CDR1 CDR11 CDR2 CDR3 HST6 MDL1 MDL2 MLT1 PXA1 PXA2 ROA1 SNQ2 YCF1 YOR1
